Organism: Caenorhabditis elegans
Source: WormEnrichr library GO Biological Process 2018
Set type: genes annotated to a Gene Ontology biological process

Genes (46):
- nipi-4 (Protein nipi-4)
- vab-1 (Ephrin receptor 1)
- Y69E1A.3 (Tyrosine-protein kinase)
- F57B9.8 (Tyrosine-protein kinase)
- kin-5 (Tyrosine-protein kinase)
- K09B11.5 (Tyrosine-protein kinase)
- W01B6.5 (Tyrosine-protein kinase)
- src-2 (Tyrosine protein-kinase src-2)
- T06C10.3 (Tyrosine-protein kinase)
- F59A3.8 (Tyrosine-protein kinase)
- Y52D5A.2 (Tyrosine-protein kinase)
- kin-14 (Tyrosine-protein kinase)
- Y43C5B.2 (Tyrosine-protein kinase)
- T25B9.4 (Tyrosine-protein kinase)
- rol-3 (Protein roller-3)
- R05H5.4 (Tyrosine-protein kinase)
- ZC581.7 (Tyrosine-protein kinase)
- Y38H6C.20 (Protein kinase domain-containing protein)
- T25B9.5 (Tyrosine-protein kinase)
- spe-8 (Spermatocyte protein spe-8)
- abl-1 (F-actin binding domain-containing protein;Tyrosine-protein kinase;Tyrosine-protein kinase abl-1)
- Y116A8C.24 (Tyrosine-protein kinase)
- ZK622.1 (Tyrosine-protein kinase)
- csk-1 (Serine-threonine/tyrosine-protein kinase catalytic domain-containing protein;Tyrosine-protein kinase csk-1)
- C25A8.5 (Tyrosine-protein kinase)
- kin-32 (Inactive tyrosine-protein kinase kin-32)
- F26E4.5 (Tyrosine-protein kinase)
- kin-24 (Tyrosine-protein kinase)
- svh-2 (Tyrosine-protein kinase receptor svh-2)
- Y47G6A.5 (Tyrosine-protein kinase)
- F23C8.7 (Tyrosine-protein kinase)
- F22B3.8 (Tyrosine-protein kinase)
- frk-1 (Fer-related kinase 1)
- C55C3.4 (Tyrosine-protein kinase)
- C35E7.10 (Tyrosine-protein kinase)
- trk-1 (Protein kinase domain-containing protein)
- T21G5.1 (Tyrosine-protein kinase)
- cam-1 (Tyrosine-protein kinase receptor cam-1)
- mbk-2 (Dual specificity tyrosine-phosphorylation-regulated kinase mbk-2)
- kin-21 (Tyrosine-protein kinase)
- src-1 (Tyrosine protein-kinase src-1)
- kin-6 (pseudo)
- R11E3.1 (Tyrosine-protein kinase)
- kin-26 (Tyrosine-protein kinase)
- C18H7.4 (Tyrosine-protein kinase)
- ark-1 (Ack-related non-receptor tyrosine kinase)

Gene set: peptidyl-tyrosine phosphorylation (GO:0018108)
